# GET complex

Organism: Mus musculus
Source: Gene Ontology annotations
Aspect: cellular component
Evidence codes: IBA biological aspect of ancestor; IEA electronic annotation; ISO sequence orthology; ISS sequence or structural similarity

An endoplasmic reticulum protein-containing complex that is conserved in eukaryotics and that mediates the insertion of tail-anchored proteins into the ER membrane. In yeast, includes Get1p, Get2p and Get3p proteins.

Genes annotated directly (3):
- Caml (calcium modulating ligand): part of, ISS; IBA; ISO; IEA
- Get3 (guided entry of tail-anchored proteins factor 3, ATPase): part of, ISS; IBA; ISO; IEA
- Get1 (guided entry of tail-anchored proteins factor 1): part of, ISS; IBA; ISO

Identifier: GO:0043529
Parent terms: is a endoplasmic reticulum protein-containing complex
